microRNA set: cerebellar granular layer morphogenesis
Species: Homo sapiens
Database: miEAA, miRPathDB GO Biological process mature

microRNAs (1):
hsa-miR-448
